Gene list: k14
Species: Homo sapiens
Database: Harmonizome dataset GeneRIF Biological Term Annotations
Set type: biological term
Association: gene-biological term associations from literature-supported statements describing functions of genes
Measurement: association by literature curation

Genes (10):
- AKT1 (AKT serine/threonine kinase 1)
- CD200R1 (CD200 receptor 1)
- FASLG (Fas ligand)
- HLA-E (major histocompatibility complex, class I, E)
- KAT6B (lysine acetyltransferase 6B)
- KRT14 (keratin 14)
- KRT16 (keratin 16)
- PLG (plasminogen)
- TP53 (tumor protein p53)
- TP63 (tumor protein p63)
